Organism: Homo sapiens
Source: ChEA3 tissue library, hematopoietic
Content: genes co-expressed with the factor in samples of this tissue

Co-expressed genes (300):
MRPL50P1, RP11-736N17.11, ABC9-43961700F1.1, KCNK15, CXorf51A, LUM, FGF3, RP11-89M20.1, CRIPTOP2, DEFB104A, KRTAP1-3, TREH, DEFB104B, GS1-466O4.3, REXO1L6P, RP11-702M1.2, RP11-404J24.1, RP11-103C3.2, RP5-1125M8.3, RP11-521D12.4, CEACAMP11, AC010154.2, RP11-657G5.2, REXO1L4P, IL26,
ELOCP13, AC007274.5, USP9YP8, RP11-932O9.3, RP11-121C1.1, RP11-278L15.4, RP4-775C13.2, GS1-388B5.8, AC005042.1, AC006499.9, AC007322.5, AC008622.1, AC008641.1, AC011380.1, AC012363.1, AC016734.1, AC018902.1, AC022210.1, AC026449.1, AC055866.1, AC069499.1, AC073130.2, AC091304.1, AC098784.1, AC104581.1,
AC105009.1, AC126407.1, AL049872.1, AL138751.1, AL158839.1, AL356135.1, AP001888.1, CR759815.1, CR847794.1, CT476828.15, CT476828.7, CT476828.8, CTD-2031P19.4, GU182354.5, GU182358.3, HCG19P, IGHD1-1, IGHD1-14, IGHD1-20, IGHD1-26, IGHD1-7, IGHD1OR15-1A, IGHD1OR15-1B, IGHD2-21, IGHD4-11,
IGHD4-17, IGHD4-23, IGHD4-4, IGHD4OR15-4A, IGHD4OR15-4B, IGHD5-12, IGHD5-18, IGHD5-24, IGHD5-5, IGHD5OR15-5A, IGHD5OR15-5B, IGHD6-13, IGHD6-19, IGHD6-25, IGHD6-6, IGHD7-27, IGHV1OR16-2, IGHVIII-22-2, KRT18P53, NMTRS-TGA3-1, RP1-66C13.2, RP11-145M9.2, RP11-157B13.10, RP11-23E10.5, RP11-324E6.8,
RP11-395E19.5, RP11-432M8.4, RP11-435I10.6, RP11-467N20.8, RP11-552E4.4, RP6-166C19.17, RP6-166C19.18, RP6-166C19.20, RP6-166C19.23, RPL41P5, TRBD1, TRDD1, TRDD2, TRDD3, TSPY16P, USP9YP22, USP9YP24, WI2-1043J20.1, RP11-529J17.5, AC087651.1, RP11-627K11.5, FXYD6P3, RP11-17E15.1, TSPY21P, IGHVII-62-1,
RP11-483E23.12, RP11-536P16.11, CH17-184J24.5, AC087499.8, AC063956.1, AC063956.2, CTD-2057D4.2, RP11-507A3.1, CT47A6, RP13-177J6.1, RP13-177J6.2, TRAPPC2P9, CTD-2579N5.4, RP11-105L10.1, RP1-37N7.7, RP11-42I10.3, RP11-485B17.12, TSPY18P, TSPY19P, KRTAP9-11P, RP5-1193P9.2, CYP3A137P, RP5-1014O16.9, GU182354.3, CH17-223I5.7,
DUX4L12, AC006335.10, RP11-568A7.1, RP4-608O15.3, RP11-790L1.3, RP11-1236K1.11, KRTAP5-14P, RP11-492L8.1, AL135842.1, PRAMEF28P, AP000351.4, RP11-167H9.1, PLA2G12AP2, CTB-147N14.7, RP6-166C19.12, RP6-166C19.13, RP6-166C19.15, RP6-166C19.16, RP6-166C19.19, RP6-166C19.21, KSR1P1, RP1-232L24.5, AC010655.1, RPS27AP14, RP11-564H18.1,
RP1-202I21.3, SLC25A1P2, RP11-153F5.2, RTP2, RP13-359K18.1, RP11-160K17.1, GU182353.5, ELOCP5, RP11-373F14.2, AGPAT5P1, AC009947.2, GU182355.5, RP1-138A5.2, RP11-1437A8.7, RP11-23E10.7, ELOCP4, RP5-901A4.5, AC137527.2, RP11-726G23.8, CTD-2194M22.1, AC009518.3, RP11-700E23.3, GU182352.6, RP11-144A16.4, RP1-209B9.2,
RP11-75A5.1, AC004386.3, RP11-450H5.4, AC053503.2, AC007557.5, RP1-107N3.2, RP11-475F14.1, RP11-14J16.1, DUX4L1, DUX4L2, DUX4L3, DUX4L5, DUX4L6, CTC-457E21.7, RP11-468N14.8, IGHVIII-25-1, OR9G2P, FLG, MTCO3P46, RP11-148O7.2, TRIM60P10Y, RP3-393B19.1, WBP1LP5, AC006445.1, HMGN1P34,
CRPP1, RP11-37O16.8, RBM22P7, TAAR7P, RP11-484M3.5, RCC2P2, ARL5AP1, MEF2AP1, ELOCP17, AC009121.1, HLA-DQB3, RP4-667H12.4, RP5-1021I20.7, CTD-2331H12.9, RP1-302D9.5, RP11-510N19.3, MRPS17P3, DEFB117, AC007274.2, ELOCP11, ELOCP16, HLA-N, MTND5P22, RP11-366N18.2, TSPY24P,
IGHD2OR15-2A, IGHD2OR15-2B, CH17-184J24.3, CH17-184J24.4, CH17-220P3.1, CH17-220P3.2, CH17-220P3.3, MTND1P1, IGKV3-34, RP11-575N15.1, NEUROD1, RP11-163O19.3, HSPE1P24, MRPS16P3, REXO1L9P, RP11-380I20.2, GS1-388B5.6, ELOCP10, ELOCP34, AL133475.1, RP11-295P22.3, RP11-1437A8.2, RP13-34L8.8, GAPDHP53, RP11-147B8.3,
RP11-232A1.2, RP11-1J4.1, REXO1L5P, RP11-370P15.1, AC073465.2, RP4-655L22.5, MTND4LP3, RP3-380C13.2, OR5AQ1P, RP11-468N14.7, FGFR3P1, KRTAP20-1, RP11-468N14.3, RP11-320J16.1, RP11-758B24.1, OR7A18P, LCE3B, CYP2C59P, RP4-562D20.2, RBMY2XP, OR5G1P, RP1-300I2.3, RP11-598F17.2, LLNLF-136C3.1, NDUFA5P7

Transcription factor: FERD3L (Fer3 like bHLH transcription factor)
